# laminin-221 trimer

Organism: Rattus norvegicus
Source: Gene Ontology annotations
Aspect: cellular component
Evidence codes: IEA electronic annotation

A laminin complex composed of alpha2, beta2 and gamma1 polypeptide chains.

Genes annotated directly (3):
- Lama2 (laminin subunit alpha 2): part of, IEA
- Lamb2 (laminin subunit beta 2): part of, IEA
- Lamc1 (laminin subunit gamma 1): part of, IEA

Identifier: GO:0005609
Synonyms: laminin-221 complex; laminin-4 complex
Parent terms: is a laminin trimer
